EPI-1629-1 (SHC1)
Homo sapiens, Harmonizome dataset NURSA Protein Complexes

Set type: protein complex
Association: protein-protein complex associations by identification of protein in complex recovered using IP-MS
Measurement: protein complex by immuno-precipitation followed by mass spectrometry

Genes (151):
ABCB4, ACTG1, ARHGEF12, ASAP2, ASB2, ATP1B1, BICD1, CABLES1, CBR1, CCAR2, CCDC15, CCDC93, CDC5L, CDYL, CEP170, CHM, CLCF1, CTTNBP2NL, DCD, DDX39A, DDX5, DLAT, DOCK7, DOCK8, DSG1,
DSP, EEF1A1, EHMT1, EHMT2, EXOSC10, EXOSC9, FBXO31, FHIP2B, FNBP4, FRYL, FTH1, FUS, GTF2F2, GTF3C2, H2AC14, H2BC10, H4C1, HDAC1, HDLBP, HNRNPK, HNRNPM, HNRNPU, HOMER3, HOXD3, HRNR,
HSP90AB1, HSPA1A, HSPA1L, HSPA5, HSPA6, HSPA8, HSPB1, KCTD3, KIAA0408, KIDINS220, KLHL28, LDHA, LDHB, LMNA, LRCH3, MAP4, METTL3, MIER1, MIER2, MKI67, MOB4, MOS, MYH9, MYL12B, MYL6,
NME2, NPM1, NUCLEOLIN, NUMA1, OSBPL9, OSER1, PARP1, PBRM1, PCBP1, PCBP2, PIK3C2A, PKD1, POU2F3, PPCDC, PPP2R1A, PRDX1, PRPF19, PSAP, PSMA3, PSMA4, PUF60, PUM1, RBM39, RBM43, RPA1,
RPA2, RPL10A, RPL11, RPL12, RPL13, RPL23A, RPL27, RPL7, RPS13, RPS14, RPS16, RPS18, RPS2, RPS23, RPS25, RPS26, RPS3A, RPS4X, RPS8, RUVBL1, RUVBL2, SEPTIN9, SHKBP1, SMARCC2, SPTBN1,
STRIP1, STRN, STRN3, STRN4, STX2, SYNE2, TCOF1, TET3, TMCO6, TMF1, TOP1, TOP2A, TRIM21, TUBA1C, TUBA4A, TUBA8, TUBB, TUBB4B, TXNDC2, UBQLN1, UNC13B, WASHC3, WIZ, XRCC5, XRCC6,
YWHAE
